MBNL1 (MBNL1)
Homo sapiens, Harmonizome dataset NURSA Protein Complexes

Set type: protein complex
Association: protein-protein complex associations by identification of protein in complex recovered using IP-MS
Measurement: protein complex by immuno-precipitation followed by mass spectrometry

Genes (70):
ACTG2, ACTL6A, AFG3L2, APOD, B3GNT6, CAPRIN1, CNN2, DCD, DGKD, DNAJB12, DSG1, EEF1A1, EEF1A2, EXOSC1, FHL3, FRMPD4, G3BP1, GPRC5C, GTF2I, H4C1, HNRNPR, HNRNPU, HSP90AA1, HSP90AB1, HSPA1B,
HSPA2, HSPA5, HSPA6, HSPA8, LMNA, LYZ, MATR3, MBNL1, MBNL3, NUCLEOLIN, NUMA1, PCBP1, PNPLA8, POLR1G, PRRC2A, RAB38, RAD50, RPL11, RPL12, RPL31, RPLP2, RPS14, RPS16, RPS18, RPS25,
RPS3, RUVBL2, S100A8, SACK1A, SERPINB4, SMARCE1, STK4, TAGLN2, TOP2A, TOP2B, TRMT6, TUBA1C, TUBA3E, TUBB, TUBB2A, TUBB4B, TUBB6, UBN1, VIM, XRCC6
